GO term: glutaminase activity
Species: Sus scrofa
Database: Gene Ontology annotations
Description: Catalysis of the reaction: L-glutamine + H2O = L-glutamate + NH4+.
Identifier: GO:0004359
Parent terms: is a hydrolase activity, acting on carbon-nitrogen (but not peptide) bonds, in linear amides
Aspect: molecular function
Evidence codes: IBA biological aspect of ancestor; IEA electronic annotation

Genes annotated directly (4):
- CAD (carbamoyl-phosphate synthetase 2, aspartate transcarbamylase, and dihydroorotase): enables, IEA
- GLS (glutaminase): enables, IEA; IBA
- GLS2 (glutaminase 2): enables, IEA; IBA
- NADSYN1 (NAD synthetase 1): enables, IEA
